Transcription factor: ZNF614 (zinc finger protein 614)
Species: Homo sapiens
Database: ChEA3 tissue library, upper GI
Content: genes co-expressed with the factor in samples of this tissue

Co-expressed genes (300):
RP11-14C10.2 METTL15P3 CH507-152C13.4 RP11-77G22.2 RPL31P7 RP11-192C21.1 CTD-2375G15.1 SPDYE4 RPL7AP15 ZFRP1 EIF5A2P1 GOLGA8UP THAP5P1 RP11-319C21.1 OMD RP5-867C24.1 RPL23AP15 AC011043.2 AC011841.1 CD72 AL356053.1 AK4P1 RPS8P10 RP11-983G14.3 MALRD1
PCDHB6 IGSF5 PLA2G2A ERVMER34-1 ATXN7L2 ULK2 TUBGCP3 H2BC4 H2AC19 RP11-79D8.2 NPM1P27 MAGEA10 AP000866.1 CTD-2083E4.5 RPL22P22 FOXJ3 RP6-218J18.2 UHRF2 CTD-2182N23.1 ZNF304 RPS15AP40 TAS2R18P SPCS2P1 AMPD2 RP11-388B24.4
RPS27AP3 PKD1P6 AOC4P RP11-321N4.5 MTHFD1L CTD-2186M15.1 FOLR1 PCDHB13 RPL35AP31 RPL21P134 RBM8B RPSAP21 CXorf49 CXorf49B SDF2 LAMTOR1 RP11-340I6.4 BX842568.4 PDCL ZNF773 HMOX1 ACP6 KAT6B C11orf68 TCF19
IFNAR2 CPN1 RASGEF1A ZNF454 EIF4BP7 TMEM97 GGTLC2 CTA-351J1.1 RGS17P1 FFAR3 TUT4 RP11-618P17.4 RPSAP69 NT5C C1GALT1 CHRNB2 CNIH2 SPATA32 KLF2P2 CDC50A RP11-296A18.5 AFM SPIN3 TTC1 RPL39L
NCAPD3 HMG20A CA8 PNMT FAM24B SPDEF CCDC138 RP13-585F24.1 RABL3 DNAJC2 DND1P1 CES1P1 MFAP3 GSTA2 DUSP22 AL365181.1 VTN LTK ICA1 EPS15L1 CTB-52I2.4 ZNF318 RP11-611L7.2 NDE1P2 EMILIN3
ZUP1 NEURL4 C2CD4A HNRNPA1P41 STK33P1 ZDHHC24 FAHD1 NAT16 ATP8B5P GTF2F2 TRMT5 EXOSC2 SLC68A2P RP11-555K12.2 TMEM135 KLHL32 C1orf162 FAHD2B SLC22A5 TMEM254 ZBTB34 REEP5 ALG10B CDKAL1 RRN3P3
KLC3 PIGBOS1 IHH ANKRD34B PTMAP5 PDLIM4 OVGP1 FGF14 PTRHD1 SGCZ FSD1L RAB40B LRFN3 HECW1 PXMP2 AC016700.6 RALGAPA1 SIK3 SNX17 EIF1AXP1 RP3-468K18.5 PHF20 ANKAR TNNI3K AC016894.1
RAB32 ZNF747 FH MCCC1 RPP25L GTPBP10 ZNF408 RPL35AP3 CBFB PCDHA1 HRC RP11-15K19.2 POTEC AC007325.1 SOAT1 ZNF317 PRKAG2 FMO3 TSEN34 KIF16B TTC23 CFC1 RPL9P7 ZNF282 RP1-302G2.5
THTPA NPIPB15 AHCYL2 LLNLF-173C4.2 RAET1K PROX1 ZNF665 AP003068.18 RP11-706O15.8 ITPRIP SART3 DCHS1 ZNF326 PURB RP11-571F15.3 CNBD2 CHD1 RPL15P18 PSMG2 SARDH APTX CTC-539A10.7 MAN2A2 ARL17A WDCP
DDX19B DSCAML1 H2BC11 MORN4 TMEM53 DROSHA CTA-276O3.4 WASH3P IMPACT RP11-111H13.1 ANKFN1 BFSP1 MMRN1 GOLGA8IP PRKG1 ARHGAP20 RWDD1 HNRNPA1P23 FAM86EP GOLGA8R SMOC2 SLX4 GUCY1B2 GINS1 RPL23AP8
AC005086.1 THBS2 RPSAP61 PSD CRELD1 ARMC7 ADAMTS18 UAP1 RPLP2P1 ITGB2 CPT2 FRMPD2 RP11-49K24.6 CRB3 CCDC154 HLA-L SIN3B RP11-291L22.9 TM4SF5 MORF4 SAMD10 TERF2 RHOBTB2 BRF1 ABCC6P2
HPN EVA1B SEPHS2 CENPQ TAF1B ABCG5 TLCD1 RP11-307N16.6 TLE6 USP11 AMY2B HTR3B SWAP70 BRF2 HSPD1P6 HGD ELAVL1 STXBP5L SGMS2 GHRL BRIX1 TMEM26 AZIN2 ARID4B GK
